Organism: Rattus norvegicus
Source: Gene Ontology annotations
Aspect: biological process
Evidence codes: ISO sequence orthology

Genes annotated directly (2):
- Dab1 (DAB adaptor protein 1): acts upstream of or within, ISO
- Hspa5 (heat shock protein family A (Hsp70) member 5): involved in, ISO

GO term: cerebellum structural organization
The process that contributes to the act of creating the structural organization of the cerebellum. This process pertains to the physical shaping of a rudimentary structure. The cerebellum is the portion of the brain in the back of the head between the cerebrum and the pons. The cerebellum controls balance for walking and standing, modulates the force and range of movement and is involved in the learning of motor skills.
Identifier: GO:0021589
Synonyms: cerebellum structural organisation
Parent terms: is a anatomical structure arrangement; part of hindbrain structural organization; part of cerebellum morphogenesis
